PRDM8 (PR/SET domain 8)
Homo sapiens, ChEA3 tissue library, innate immunity

Content: genes co-expressed with the factor in samples of this tissue

Co-expressed genes (300):
SOCS3, DUSP2, RND1, PTGES3P1, SLCO3A1, GPR132, RIPK1, IL10, MAMLD1, THAP2, RNF19B, TNFAIP3, SOCS1, TNFSF9, IL27, TMEM63B, DYRK3, N4BP2L1, ARL5B, ABTB2, SSTR2, ASTL, HDX, MGAM, GFPT2,
PTX3, NEURL3, RHCG, IL7, ELK1, NOCT, ACOD1, ACOX3, HES1, TRIP10, IL15RA, CYRIA, PML, IL1R1, IL15, TRAF3IP2, ITPKC, CFAP99, OSR2, PTGS2, FFAR3, PFKFB3, HES4, TRAF1, TNFAIP8,
MEFV, PANX1, CDKN2B, GPRC5A, CCL4L2, HIVEP2, STAT4, TRIM25, SLAMF1, CLCF1, NFKBIA, RBBP8, NKX3-1, ZHX2, PELI1, TSLP, CCL4, IL1RN, DNAJB6, TNIP3, HPCA, ZBTB42, SLAMF7, HAS1, RIPOR3,
ARID5A, WBP4, ACVR1B, ADA, SLC25A28, PALS1, CCNJ, BATF2, CDC42EP4, OASL, RAB12, ICAM1, LCP2, BCL3, DCP1A, PDGFRL, HELZ2, IFI44, EHD1, RNF122, NECTIN2, C11orf96, RELA, TDRD7, MAP3K8,
EFNA1, SNN, HERC6, NIPAL4, DHX58, DLL1, TICAM1, RPS6KC1, SOD2, FSD1L, PHF11, USP42, SHFL, NOD1, HCAR2, CTD-3088G3.8, BIRC2, FOXO3, ZC3H12A, SPSB1, ACTN2, GCH1, ADM, TNIP1, GRAMD2B,
EZH2, RIGI, FJX1, TJP2, HPN, IL6, SMIM3, ZNF277, MASTL, RBM7, ELOVL7, KLF9, PRPF3, ATP10A, ANTXR2, CEBPD, FZD6, ISG20, DDX60L, ATXN7L1, CASP5, CTNNBL1, TPBG, TIPARP, MB21D2,
CCDC9, NFKB2, SAMD4A, GTPBP1, XIRP1, CFHR3, PGM5, ANKLE2, APOL2, TNF, RAPGEF2, BCL2A1, PNRC1, ARMCX1, ZC3HAV1, FOXF1, STRIP2, CDCA4, RP11-726G1.1, CCL3L3, KMO, B4GALT5, SHF, RASL11A, PTGIR,
RHOU, C1orf21, TNFAIP1, NCOA7, LRRC32, PPP1R15B, CYP21A2, ZNRF1, RP11-12A2.1, DNAAF1, AIDA, OXTR, TMEM252, BMP6, GADD45B, TP53INP2, CGAS, SCN1B, C11orf91, RBM17, AC009950.1, ANGPTL4, ELL, RIN2, BLACE,
ERFE, CA13, GBP2, GRB10, ADRB2, TUBG1P, KISS1R, CPNE8, PTPN1, PDE4B, UBE2E1, PIM3, MX2, TCP10L2, ADORA2A, NAMPT, SBNO2, STAT5A, HAPLN3, RTP4, TMEM217, LPCAT1, MMAA, GMEB2, CDC42EP2,
MPZL1, HCG4P11, CYP7B1, ATF7IP2, GTF2B, CD274, SAV1, GCNT4, APOL1, KLF5, DIRC3, PHACTR4, ETV3L, CMAHP, CH17-472G23.4, LCN6, CCL5, GGN, DDX60, LRRFIP2, IFIH1, WDR86, CD40, CSF3, EXT1,
SSUH2, ADPRS, C3orf52, KBTBD2, NDST2, FAM177A1, CSRP2, CCSER2, HIGD2B, CR1L, HLX, TLE4, CAPSL, SERPINB1, INSIG1, TMEM185B, IL2RA, ZNRF2, DYNLT1, LHX2, TEC, CKB, RP11-210H10__A.1, RDH14, RP11-465B22.3,
SPATA31E1, CCL3, RBMXL1, PRLR, RBM22, HEATR9, TRIM5, HERC5, STX5, PLAGL2, TENT2, GJB2, LIMS2, IL36RN, WI2-1896O14.1, ZNF200, GRAMD1A, CMPK2, ETV7, ARFGAP3, SNAI1, G0S2, PNPT1, BAALC, VPS9D1
